# follicle-stimulating hormone activity (GO:0016913)

Organism: Homo sapiens
Source: miEAA, GO Annotations indirect mature

microRNAs (8):
hsa-miR-607, hsa-miR-616-3p, hsa-miR-3671, hsa-miR-501-5p, hsa-miR-335-5p, hsa-miR-500a-5p, hsa-miR-4762-5p, hsa-miR-3121-5p
